# Milr1

Organism: Mus musculus
Source: miEAA, miRTarBase mature

microRNAs (6):
mmu-miR-1933-3p, mmu-miR-3057-3p, mmu-miR-346-5p, mmu-miR-434-3p, mmu-miR-7a-5p, mmu-miR-7b-5p
